# DILTIAZEM HYDROCHLORIDE

Organism: Homo sapiens
Source: Harmonizome dataset DGIdb Drug Targets 2026
Set type: drug
Association: protein-drug associations by data aggregation and curation
Measurement: association by data aggregation

Genes (15):
- PLCD3 (phospholipase C delta 3)
- CACNG1 (calcium voltage-gated channel auxiliary subunit gamma 1)
- CACNA1F (calcium voltage-gated channel subunit alpha1 F)
- CACNA2D1 (calcium voltage-gated channel auxiliary subunit alpha2delta 1)
- CACNA1D (calcium voltage-gated channel subunit alpha1 D)
- KCNA5 (potassium voltage-gated channel subfamily A member 5)
- CACNA1S (calcium voltage-gated channel subunit alpha1 S)
- CACNA1C (calcium voltage-gated channel subunit alpha1 C)
- SLCO1B1 (solute carrier organic anion transporter family member 1B1)
- CYP2C9 (cytochrome P450 family 2 subfamily C member 9)
- CYP2C19 (cytochrome P450 family 2 subfamily C member 19)
- CYP1A2 (cytochrome P450 family 1 subfamily A member 2)
- CYP3A4 (cytochrome P450 family 3 subfamily A member 4)
- CYP2D6 (cytochrome P450 family 2 subfamily D member 6 (gene/pseudogene))
- EHMT2 (euchromatic histone lysine methyltransferase 2)

Link: https://dgidb.org/results?searchType=drug&searchTerms=DILTIAZEM HYDROCHLORIDE
